# PMC4591011-pone.0138799.s012.xlsx-Sheet1-Genes Down Regulated In SFs Liver

Organism: Homo sapiens
Source: Enrichr library Rummagene signatures
Set type: gene sets mined from supplementary tables of open-access papers
Resource: https://rummagene.com/

Labelled down (360):
KIAA0513, JPT1, KYAT3, HSD3B7, PIR, CCDC90B, WDR41, TIE1, H4C1, NUF2, LTA4H, TMEM106A, QDPR, MLXIPL, KCTD12, RASSF6, CDC14B, DDT, GCH1, MVP, MRS2, CISD3, PSMA1, H4C4, THOC1,
MT-CO3, JKAMP, TPMT, ACOT13, CCDC102A, OLAH, MIF, NUDT7, TM4SF4, PSMB6, TPM1, CDK1, AGTR2, FBXO21, NR2F1, RBPMS, NIPSNAP3B, RTN4IP1, COLGALT2, NIT2, DNPEP, GFM2, AARSD1, CLTRN, RRAS,
GPAT4, DHCR24, PTN, METTL15P1, PSMC4, KANSL2, H4C12, PGM3, RAB24, PRDX2, TOR2A, DENND10, LSM6, TFPI2, SLC25A21, SAMD13, TIPE2, MTMR4, ALDH1L1, LZTR1, METRNL, CMBL, BRI3, MED20, RANGRF,
TMEM216, RBM17, TAF6L, FLCN, ACTA2, ATP6V1F, PUDP, ATP5IF1, ARSG, CTSB, PFKL, FBXO7, POLR2M, TSPO, AHSG, TMEM220, SELENBP1, NKX6-3, MBTPS2, PCMTD1, H4C8, TYRO3, TNPO3, MAP2K1, MGST3,
PLRG1, TSTD2, CYYR1, PPA2, LARGE2, MED9, NIF3L1, NAE1, PXYLP1, ENO3, DERA, ATF7IP, CBX7, GSTA3, PEX6, ZFP64, IMMT, PRKAG2, RFC3, HSD17B10, FAM89A, TYW3, DXO, FAM110A, FRS2,
VPS29, RBM15B, PLK2, ID1, HEXD, SLC2A7, CREB3L3, NR0B2, ADGRA3, MT-CYB, FOXJ2, VMO1, DCXR, ESRP2, CORO2A, H4C14, DLX3, NDUFAF3, WDR59, H4C5, CYP24A1, PMM2, NR2F2, NUMBL, ALDH8A1,
TBC1D17, CTSV, IMMP1L, COX4I2, ATP6V1H, RBM41, DTNB, MB, H4C9, GSTA1, COLEC11, ZBTB26, SORBS3, HPSE, COXFA4, BTK, PROX1, TTC33, H4C15, CDH18, NUBPL, TNFRSF19, ANXA3, PTGES3L-AARSD1, PGAM2,
BAD, HLX, VPS26C, HABP4, METTL15, CEBPA, COX7B2, GPX3, SHBG, BTD, DIO1, H4C2, TGDS, QPRT, MEAF6, TMEM126B, H4C3, PGK1, LRIG3, MT-CO2, PFDN1, SLC40A1, UAP1L1, MINDY1, NXT2,
EGR1, SOD1, COMMD10, BCL9L, ACTR3, GSTA2, RENBP, DPY30, SCPEP1, HEXIM1, FRZB, MT-ND5, ARL2, CRAT, TMEM60, ALKBH2, DHRS7, MRPL22, H4C16, NAPB, SCARB2, GSTA5, FABP1, AKR1A1, RORC,
MCAT, RPEL1, CDON, MTHFD1, OXGR1, SLC25A11, CTSL, MRPL52, FGA, PEPD, DDTL, APEX1, HAO2, H4C6, FGF19, CHAMP1, RNF216, COX7C, FAM151B, PSMB7, INSIG2, TRIAP1, DAPK2, FAM204A, KIF18A,
BMP4, ANKRD46, FLT4, TTC36, AMDHD1, NME4, COPS9, TKTL2, TAT, CYP7A1, TCEA3, MICOS10, ZNF185, PLK3, ESD, ALDH4A1, ATG14, H4C13, GRAMD1A, MAF1, HMGB2, N4BP2, AVPI1, LACC1, CRIPT,
MIPOL1, MAPK13, ID4, RORB, NT5C3A, PBX4, SLC25A10, SCUBE2, SH3BP5, DPM2, TMEM106C, TMEM50A, MSX2, NEIL1, CPN1, DENND10P1, ACBD4, UBL7, PSME2, ZC4H2, TMEM39B, CDC14C, MRPL36, AJUBA, SPRED2,
CDK9, MACROH2A2, ALDH16A1, TAF2, LACTB, GCOM1, COLEC10, WDR45, MPV17, ABCB11, RPE, SDHAF3, TMEM158, RDH5, PYGL, TRAPPC1, MT-ND6, CPNE1, SIK1, UGT2A1, CBX8, GIPC2, ADPRS, PBLD, ZFAND1,
CNP, PCCA, TRAPPC2L, VPS52, OTOS, ATP5MF, CTSD, APOF, MT-ND4, BLOC1S3, SPG21, TMEM45B, ID3, AQP1, BOLA1, YPEL3, MYZAP, HAND1, HAL, PSMB3, H4C11, BAMBI, NIPSNAP3A, MSRB2, WBP2,
PROC, MT-ND4L, ITPKA, SLC30A8, EBPL, HP1BP3, AGMO, WDR45B, DYRK3, CRADD

Study: PMC4591011
